Gene list: GOBP_GLOMERULAR_BASEMENT_MEMBRANE_DEVELOPMENT
Species: Homo sapiens
Database: MSigDB 2026.2.Hs, GO biological process
Description: glomerular basement membrane development
Exact source: GO:0032836

Members (8):
SULF2 NPHS1 COL4A3 WT1 MYO1E COL4A4 MPV17 SULF1
